Organism: Homo sapiens
Source: miEAA, NPInter mature

microRNAs (20):
hsa-miR-320b, hsa-miR-21-3p, hsa-miR-223-3p, hsa-miR-320c, hsa-miR-139-3p, hsa-miR-4429, hsa-miR-590-3p, hsa-miR-499a-3p, hsa-miR-5590-3p, hsa-miR-487a-3p, hsa-miR-7-2-3p, hsa-miR-208a-3p, hsa-miR-221-3p, hsa-miR-320d, hsa-miR-493-5p, hsa-miR-142-3p, hsa-miR-154-3p, hsa-miR-409-5p, hsa-miR-208b-3p, hsa-miR-4295

microRNA set: MLF1IP
